Organism: Homo sapiens
Source: miEAA, miRTarBase mature

microRNAs (38):
hsa-miR-193b-5p, hsa-miR-302b-3p, hsa-miR-4640-5p, hsa-miR-3170, hsa-miR-519d-3p, hsa-miR-302d-3p, hsa-miR-4296, hsa-miR-150-5p, hsa-miR-302c-3p, hsa-miR-520d-3p, hsa-miR-4731-5p, hsa-miR-106b-5p, hsa-miR-20a-5p, hsa-miR-372-3p, hsa-miR-106a-5p, hsa-miR-186-3p, hsa-miR-6855-5p, hsa-miR-17-5p, hsa-miR-302e, hsa-miR-526b-3p, hsa-miR-6508-3p, hsa-miR-5589-5p, hsa-miR-520c-3p, hsa-miR-520e-3p, hsa-miR-373-3p,
hsa-miR-520a-3p, hsa-miR-302a-3p, hsa-miR-4265, hsa-miR-512-3p, hsa-miR-93-5p, hsa-miR-7155-5p, hsa-miR-520h, hsa-miR-520b-3p, hsa-miR-520g-3p, hsa-miR-4726-5p, hsa-miR-20b-5p, hsa-miR-4322, hsa-miR-6778-3p

microRNA set: FXYD5
